Organism: Homo sapiens
Source: KEA3, prePPI library
Content: binding partners predicted by PrePPI

Interacting proteins (354):
CSNK1G3, RELA, HCK, TEC, GADD45B, CCNA1, NUAK1, RARA, CSNK1G1, INSR, VCP, RPS6KC1, AKT2, STRADB, CAMKK2, MAP3K19, ACVR1, CDK4, CCNB1, SNCA, MYLK, BMPR1B, MAP3K10, STK11, PTK2B,
HRAS, CUL3, PPP1R27, JAK3, SIN3A, PRKACB, TP53BP2, NFKBIE, MAFF, LRRK1, CSNK2A2, STK4, MAPKAPK3, SFN, YWHAE, CKS1B, MAP3K21, SGK1, NPM1, CCND1, YWHAB, TESK2, PML, PRKCB, NEK6,
MAP3K5, KCNH8, ERN2, NEK10, MAPK1, PRKCD, NEK7, SIRT1, CDKN2B, OXSR1, RPS6KA2, CAMK1, EIF4E, UHMK1, APP, PTK6, BRSK1, RPS6KB2, MAP3K2, SGK2, ROCK2, FYN, CAMKV, ACVR1C, LATS2,
RPS6KA4, PRKCG, MAPK11, BARD1, MINK1, ULK1, NEK9, RAC1, GAK, YWHAZ, NBN, ITK, NFKB2, CDK5R2, GSK3B, CDK1, CAMK2A, SMAD7, PLK2, LYN, HIPK3, L3MBTL1, CBX4, MKNK2, PSKH2,
MAST4, PRKCA, PPP2R2A, ARAF, CDKL2, CAMK2B, TRAF2, MAP2K1, NUAK2, AURKA, RIPK1, NFKB1, UBD, MAP2K3, ATP1B1, MCL1, PRKD1, IKBKB, PRKD3, SQSTM1, CABLES1, ERN1, CDK7, CDK9, CCNY,
DCLK1, TGFBR1, STK25, SCYL3, DAPK1, FEM1C, RND2, CSNK1G2, GSK3A, NFKBID, STK32B, HSPH1, PLK5, LIMK1, CEBPB, BAG3, PSKH1, CHMP1A, EZR, STK3, AKT1, LATS1, MAP3K20, CCND3, MAP3K14,
PRKAR1B, MATK, MAP4K1, PRKAA1, MAPK8, DAPK3, SMARCA4, PAK2, RPS6KA3, STAT5B, SCYL1, CAMKK1, ING4, MAP2K7, MAPK4, SIK1, FGFR1, STK40, HSP90AA1, CCNP, CCNE1, LIMK2, ATM, ERBB3, SGK3,
CCNK, PEBP1, CTNNB1, RHOA, HIPK4, RAPGEF3, RASA1, RAD23B, CDKN1A, MAP3K7, PRKACA, MYLK2, CSNK1D, CDKN1B, BCL3, GRK1, MYC, CHEK2, VRK1, MAPK6, CDK5R1, DGKZ, BAG4, PIM1, MYO16,
CSK, CDK6, HIPK2, PLK1, BTRC, PLK3, MAP2K6, STK24, TP53, BRAF, PAK1, DNAJA1, MAPK12, IRAK1, PRKY, YWHAG, TRIB1, PTPN11, CDK5, PRKCZ, NEK4, TP53RK, GNB1, DYRK3, CAMK2G,
ROCK1, NEK5, CASP3, MYLK3, USP2, PKMYT1, STAT5A, EIF4EBP1, CUL1, PLCG2, AIPL1, CDK2, MAPK8IP3, CCNT1, MAP3K8, CCNG2, AAK1, DLG1, BCL6, CSNK1A1L, RPS6KA1, PNCK, PXK, NEK3, CABLES2,
PHKG2, JUN, EIF2AK4, PLK4, ESR1, DNAJB1, PIM2, BMX, PRKCQ, CAMK2D, ABL2, CCND2, PKN3, MAK, BAD, PRKCH, CSNK2A1, DDX3X, TRAF6, CIT, GRK5, SRPK1, HSP90AB1, PIK3R2, TRIB3,
PKDCC, FBXO31, RAF1, MAP3K4, SRC, DYRK2, DIPK1B, PRKCE, NRBP2, APC, PDPK2P, CDK11A, CHEK1, MAP3K11, MAPK3, STAT1, GRB2, ILK, CSNK2A3, MARK2, RB1, ACVR2B, MAPKAPK2, CCNG1, EPHA2,
EPHA10, CDK13, TGFBR2, DCLK2, NEK2, PRKCI, EGFR, ABL1, JAK2, DUSP1, NPR1, MDM2, CSNK1E, ANKRD37, STK26, CCNA2, RPS6KB1, DNAJA2, YWHAQ, PDPK1, MAP3K1, UBC, CSNK1A1, RPS6KL1, RCC1,
SOCS3, EP300, KALRN, TAF5, MAP3K3, CDK10, RHOB, HSPA4, HSPA5, PRKAR2B, PKN1, NIM1K, GRK2, NOTCH1, PRKAR2A, MAPKAPK5, NFKBIA, CCNF, GADD45A, PAK4, PRKAA2, BRCA1, SNRK, SMAD3, MRE11,
CDKL4, CHUK, NFKBIZ, COQ8A

Kinase: PIM3 (Pim-3 proto-oncogene, serine/threonine kinase)
